Organism: Aspergillus nidulans FGSC A4
Source: Gene Ontology annotations
Aspect: biological process
Evidence codes: IBA biological aspect of ancestor; IEA electronic annotation; IEP expression pattern; IMP mutant phenotype

Genes annotated directly (4):
- prnD (protein prnD): acts upstream of or within, IEP PMID:9140969
- prnC (1-pyrroline-5-carboxylate dehydrogenase prnC): acts upstream of or within, IEP PMID:9140969
- cpcB (guanine nucleotide-binding protein subunit beta): acts upstream of or within, IMP PMID:10931303
- ANIA_01812 (protein jlbA): acts upstream of or within, IEP PMID:11525406

Genes annotated directly: involved in, IBA (8):
ANIA_00439, ANIA_03646, ANIA_05889, ANIA_07321, ANIA_08701, ANIA_10734, cpcC, npr3

Genes annotated directly: involved in, IEA (4):
ANIA_02244, ANIA_02278, ANIA_04080, psrA

GO term: cellular response to amino acid starvation
Any process that results in a change in state or activity of a cell (in terms of movement, secretion, enzyme production, gene expression, etc.) as a result of deprivation of amino acids.
Identifier: GO:0034198
Parent terms: is a cellular response to starvation; is a response to amino acid starvation
